Organism: Homo sapiens
Source: miEAA, GO Annotations indirect mature

microRNAs (70):
- hsa-miR-1248
- hsa-miR-548z
- hsa-miR-6832-3p
- hsa-miR-6817-3p
- hsa-miR-21-5p
- hsa-miR-92a-3p
- hsa-miR-6781-5p
- hsa-miR-5696
- hsa-miR-4469
- hsa-miR-564
- hsa-miR-877-3p
- hsa-miR-3164
- hsa-miR-4723-3p
- hsa-miR-3182
- hsa-miR-6889-3p
- hsa-miR-4512
- hsa-miR-96-5p
- hsa-miR-204-5p
- hsa-miR-6868-3p
- hsa-miR-203a-3p
- hsa-miR-4287
- hsa-miR-7160-3p
- hsa-miR-548ah-5p
- hsa-miR-324-3p
- hsa-miR-7113-3p
- hsa-miR-6820-3p
- hsa-let-7e-5p
- hsa-miR-375-3p
- hsa-miR-6800-3p
- hsa-miR-3183
- hsa-miR-660-3p
- hsa-miR-211-5p
- hsa-miR-548bb-3p
- hsa-miR-3148
- hsa-miR-4685-3p
- hsa-miR-1250-3p
- hsa-miR-215-5p
- hsa-miR-6895-5p
- hsa-miR-548d-3p
- hsa-miR-510-3p
- hsa-let-7b-5p
- hsa-miR-223-3p
- hsa-miR-192-5p
- hsa-miR-5193
- hsa-miR-664b-3p
- hsa-miR-6867-3p
- hsa-miR-5008-3p
- hsa-miR-335-3p
- hsa-miR-2909
- hsa-miR-124-3p
- hsa-miR-548ac
- hsa-miR-32-5p
- hsa-miR-7110-3p
- hsa-miR-3609
- hsa-miR-6873-3p
- hsa-miR-6769b-3p
- hsa-miR-1237-3p
- hsa-miR-7157-3p
- hsa-miR-1296-5p
- hsa-miR-423-3p
- hsa-miR-7977
- hsa-miR-548h-3p
- hsa-miR-526b-5p
- hsa-miR-340-5p
- hsa-miR-6845-3p
- hsa-miR-6737-3p
- hsa-miR-4284
- hsa-miR-579-3p
- hsa-miR-92b-3p
- hsa-miR-24-3p

microRNA set: signaling (GO:0023052)
